Organism: Schizosaccharomyces pombe
Source: Gene Ontology annotations
Aspect: cellular component
Evidence codes: ISO sequence orthology

Genes annotated directly (2):
- gpi18 (dolichyl-phosphate-mannose--glycolipid alpha-mannosyltransferase PIGV): part of, ISO
- pga1 (GPI-mannosyltransferase II complex subunit Pga1): part of, ISO

GO term: glycosylphosphatidylinositol-mannosyltransferase II complex
A protein complex that is involved in the transfer of the second mannose to the glycosylphosphatidylinositol (GPI) during GPI precursor assembly. In yeast S. cerevisiae this complex consists of GPI18p and PGA1p.
Identifier: GO:0120097
Parent terms: is a mannosyltransferase complex; is a endoplasmic reticulum protein-containing complex
